ZNF471 (zinc finger protein 471)
Homo sapiens, ChEA3 tissue library, colon

Content: genes co-expressed with the factor in samples of this tissue

Co-expressed genes (300):
ERVW-1, TIGD1, AC008072.1, CYP46A1, TRAPPC3L, CCDC30, EPPIN, UNC80, AP002962.1, CFAP69, CTCFL, FBXO15, CTD-2554C21.2, NXNL2, TPTE, SPTLC3, SLC22A25, ASPA, FGF13, SPATA6L, AKR1B15, CCDC169, CYB5R5, TMEM213, POTEC,
CACNB4, GALR1, EFCAB3, ZNF780A, CFAP221, CCDC144A, CFL1P1, RGSL1, GPR137C, KCNV1, PGBD2, RDH16, SCRG1, ZC3H11D, RPS4XP5, ATP5F1AP10, HNRNPA1P54, KCNMB3, PLEKHD1, KLRD1, KIF6, HTN1, KIR3DX1, CFAP251, SLC1A6,
EFCAB6, VN2R3P, ST8SIA5, TOGARAM2, SLFN12L, HYDIN, TMPRSS11B, TPH2, MCF2L2, MAGI2, HTRA4, RP11-484L7.2, GTF2IP7, ADAM32, WHAMMP2, NTRK3, ANKRD20A3P, APOL4, PKD1L2, SSTR2, LCLAT1, AGBL1, GRM6, ADAMTS16, FAM47E,
MTRFR, FBXW12, SUCLG2P4, TECRL, CLN5, ZNF37A, INTU, IQCF3, LDHAL6CP, GOLGA8IP, ZNF480, GADL1, SNX31, ZYG11A, CCDC122, STK33, GOLGA8G, SULT1C5P, ZNF333, OPRM1, TTC34, SLC22A2, KCNB1, GCSAML, KCNA7,
ZNF37BP, AL023806.1, ZNF99, DYNAP, A2ML1, SRD5A1, RP11-169L17.3, POU5F2, RP11-574M7.1, WHAMMP3, LDHAL6A, DELEC1, HRH4, ZNF542P, PINLYP, FAM228B, UNC13C, CACNA1A, AC004076.7, BEST3, ARHGAP28, RP11-44F14.1, NOPCHAP1, ANKRD20A19P, SLC7A14,
ANKRD18B, ZNF285, KYNU, TCTN1, CRISP1, ZNF445, OR7D2, TMC2, NEGR1, CCDC38, OLA1P3, EML6, ZFP82, FYB2, NANOG, GRM1, FAM241A, ZNF568, AP003068.18, RP11-453N18.1, ZNF382, MYO16, ANKLE1, PATE4, L2HGDH,
TTC7B, APELA, TCAF2, SFXN2, TNR, DNMT3A, ZNF626, ZFP42, MGAT4EP, NFX1, C2orf92, ZDHHC15, CSMD3, CTD-2206N4.4, PRDM14, CCDC144BP, MGAT4C, CPN2, PLEKHA5, KIAA2012, ZP2, ZNF493, PCDHA4, RP5-1000K24.2, WTIP,
DRC8, ZSCAN30, PPP5D1P, SEC14L6, ZNF667, LINC02898, AC008132.13, AC000367.1, RHD, XKR5, RP11-429P3.2, SNTN, ZNF562, CASP14, KCNH5, SV2C, TRMT9B, TPRXL, SLITRK5, RP11-74M13.4, PLEKHA1, SLC12A3, EFCAB12, ABCA9, ANKRD30A,
INO80C, CCL16, BEND6, NDE1P2, CTB-167G5.6, EFHC1, KLF8, XRCC2, SLC4A8, ZNF826P, GLB1L3, TEX9, PPIAL4G, TEX35, ADGRD2, SCD5, CEP126, RP11-241F15.3, C2orf81, TP63, ZNF774, PLA2G4D, PDE11A, CIMIP5, YWHAQP5,
PLA2G2C, TNFRSF9, PUS7L, SCART1, CFAP107, SZT2, FAM227A, FAM186A, GLIPR1L2, AP006285.1, AP006285.2, CLLU1, SLC24A2, PARP15, TBC1D7, FBXO48, RGS22, BSND, RILPL1, BTBD7P1, FAM153B, L3MBTL4, GVQW1, MPPED2, CHRM5,
TPTEP1, ZNF670-ZNF695, ZAN, FAR2P1, FRK, METTL6, RP11-769N22.2, TPTE2P2, CYP4F8, CFAP92, DENND2C, CFAP74, AVL9, CEP89, IGFL4, SLC16A10, RP11-9J18.1, SNTG1, SHC4, SLC19A4P, OPA3, ZNHIT3, ZKSCAN3, TMEM78, DMC1,
TRIM73, NPFFR1, USP8, C8orf34, RP11-460G11.2, SLC30A8, CRPPA, RP11-678L1.1, PAAF1, SRARP, ACSM2A, SCAND2P, AP4S1, RP11-749H20.3, ZNF470, VWA5B1, ZNF891, SEC14L3, OR11A1, CCDC125, PGBD4, ZNF419, CNTNAP4, GRM7, RP11-606M12.1
